GO term: mRNA CDS binding
Species: Arabidopsis thaliana
Database: Gene Ontology annotations
Description: Binding to an mRNA molecule coding sequence (CDS).
Identifier: GO:1990715
Synonyms: mRNA coding region binding; mRNA coding sequence binding
Parent terms: is a mRNA binding
Aspect: molecular function
Evidence codes: IDA direct assay

Genes annotated directly (1):
- GRP20 (glycine-rich protein 20): enables, IDA PMID:38195906
